Organism: Homo sapiens
Source: Harmonizome dataset CCLE Cell Line Gene Mutation Profiles
Set type: cell line
Association: gene-cell line associations by mutation of gene in cell line
Measurement: gene mutation by hybrid capture sequencing

Genes (86):
- GUCY2C (guanylate cyclase 2C)
- TTBK2 (tau tubulin kinase 2)
- FLI1 (Fli-1 proto-oncogene, ETS transcription factor)
- NPM1 (nucleophosmin 1)
- CEP43 (centrosomal protein 43)
- TLK1 (tousled like kinase 1)
- TGFB2 (transforming growth factor beta 2)
- PAPPA (pappalysin 1)
- FN1 (fibronectin 1)
- MYO3B (myosin IIIB)
- STRADA (STE20 related adaptor alpha)
- PER1 (period circadian regulator 1)
- GRIA3 (glutamate ionotropic receptor AMPA type subunit 3)
- NEK3 (NIMA related kinase 3)
- HBD (hemoglobin subunit delta)
- PGR (progesterone receptor)
- HIF1A (hypoxia inducible factor 1 subunit alpha)
- TTN (titin)
- MAP3K14 (mitogen-activated protein kinase kinase kinase 14)
- NCAPD3 (non-SMC condensin II complex subunit D3)
- TRIP11 (thyroid hormone receptor interactor 11)
- NCOA3 (nuclear receptor coactivator 3)
- ALS2 (alsin Rho guanine nucleotide exchange factor ALS2)
- CLTCL1 (clathrin heavy chain like 1)
- TAOK3 (TAO kinase 3)
- NPAT (nuclear protein, coactivator of histone transcription)
- DYRK1A (dual specificity tyrosine phosphorylation regulated kinase 1A)
- CDK11B (cyclin dependent kinase 11B)
- LRP1B (LDL receptor related protein 1B)
- SFPQ (splicing factor proline and glutamine rich)
- MLH1 (mutL homolog 1)
- ASPH (aspartate beta-hydroxylase)
- LIMK2 (LIM domain kinase 2)
- MAP3K1 (mitogen-activated protein kinase kinase kinase 1)
- ILK (integrin linked kinase)
- NPR1 (natriuretic peptide receptor 1)
- LMTK2 (lemur tail kinase 2)
- PRKDC (protein kinase, DNA-activated, catalytic subunit)
- DVL1 (dishevelled segment polarity protein 1)
- EPHA6 (EPH receptor A6)
- ACVR1B (activin A receptor type 1B)
- ADAM28 (ADAM metallopeptidase domain 28)
- DIP2C (DIP2 acetate--CoA ligase C (putative))
- EIF4G1 (eukaryotic translation initiation factor 4 gamma 1)
- SACS (sacsin molecular chaperone)
- PDE4DIP (phosphodiesterase 4D interacting protein)
- PIK3C2G (phosphatidylinositol-4-phosphate 3-kinase catalytic subunit type 2 gamma)
- CAMK2A (calcium/calmodulin dependent protein kinase II alpha)
- MLLT3 (MLLT3 super elongation complex subunit)
- CHEK2 (checkpoint kinase 2)
- ASTN1 (astrotactin 1)
- ITIH6 (inter-alpha-trypsin inhibitor heavy chain family member 6)
- ADGRG4 (adhesion G protein-coupled receptor G4)
- HSP90B1 (heat shock protein 90 beta family member 1)
- PLEKHA5 (pleckstrin homology domain containing A5)
- DACH1 (dachshund family transcription factor 1)
- STK3 (serine/threonine kinase 3)
- CSF1R (colony stimulating factor 1 receptor)
- PRKCA (protein kinase C alpha)
- LATS1 (large tumor suppressor kinase 1)
- FOXP1 (forkhead box P1)
- NFIA (nuclear factor I A)
- CARD10 (caspase recruitment domain family member 10)
- MYLK (myosin light chain kinase)
- AURKC (aurora kinase C)
- ETV1 (ETS variant transcription factor 1)
- VHL (von Hippel-Lindau tumor suppressor)
- MAP3K7 (mitogen-activated protein kinase kinase kinase 7)
- PAX3 (paired box 3)
- TMEM123 (transmembrane protein 123)
- FLNA (filamin A)
- ERC1 (ELKS/RAB6-interacting/CAST family member 1)
- NCAM1 (neural cell adhesion molecule 1)
- TSSK6 (testis specific serine kinase 6)
- NFATC1 (nuclear factor of activated T cells 1)
- NR1H2 (nuclear receptor subfamily 1 group H member 2)
- TRIM28 (tripartite motif containing 28)
- AAK1 (AP2 associated kinase 1)
- ALPK1 (alpha kinase 1)
- TRPS1 (transcriptional repressor GATA binding 1)
- PRKG1 (protein kinase cGMP-dependent 1)
- VEGFC (vascular endothelial growth factor C)
- CNTN6 (contactin 6)
- FRS2 (fibroblast growth factor receptor substrate 2)
- RCBTB2 (RCC1 and BTB domain containing protein 2)
- RECQL4 (RecQ like helicase 4)

Gene list: SNU1272
cell line derived from kidney (Cancer Cell Line Encyclopedia)
